# Optic neuritis

Organism: Homo sapiens
Source: Enrichr library Rare Diseases GeneRIF Gene Lists
Set type: genes associated with a disease
Resource: https://www.ncbi.nlm.nih.gov/gene/about-generif

Genes (106):
- AGL (amylo-alpha-1,6-glucosidase and 4-alpha-glucanotransferase)
- AMBP (alpha-1-microglobulin/bikunin precursor)
- APOA1 (apolipoprotein A1)
- APOE (apolipoprotein E)
- APP (amyloid beta precursor protein)
- AQP1 (aquaporin 1 (Colton blood group))
- AQP4 (aquaporin 4)
- AQP5 (aquaporin 5)
- ATG5 (autophagy related 5)
- C1QC (complement C1q C chain)
- C3 (complement C3)
- C4A (complement C4A (Chido/Rodgers blood group))
- CCL2 (C-C motif chemokine ligand 2)
- CCR2 (C-C motif chemokine receptor 2)
- CCR5 (C-C motif chemokine receptor 5)
- CD163 (CD163 molecule)
- CD226 (CD226 molecule)
- CD27 (CD27 molecule)
- CD40 (CD40 molecule)
- CD40LG (CD40 ligand)
- CD58 (CD58 molecule)
- CD59 (CD59 molecule (CD59 blood group))
- CD6 (CD6 molecule)
- CH25H (cholesterol 25-hydroxylase)
- CHI3L1 (chitinase 3 like 1)
- CHIA (chitinase acidic)
- CHIT1 (chitinase 1)
- CLDN11 (claudin 11)
- CNR1 (cannabinoid receptor 1)
- CNTNAP2 (contactin associated protein 2)
- CRP (C-reactive protein)
- CXCL10 (C-X-C motif chemokine ligand 10)
- CXCL13 (C-X-C motif chemokine ligand 13)
- CXCL5 (C-X-C motif chemokine ligand 5)
- CXCL8 (C-X-C motif chemokine ligand 8)
- CYP27B1 (cytochrome P450 family 27 subfamily B member 1)
- CYP7A1 (cytochrome P450 family 7 subfamily A member 1)
- DPYSL5 (dihydropyrimidinase like 5)
- F10 (coagulation factor X)
- F2 (coagulation factor II, thrombin)
- FCGR3A (Fc gamma receptor IIIa)
- FCRL3 (Fc receptor like 3)
- FLOT1 (flotillin 1)
- GFAP (glial fibrillary acidic protein)
- GJA1 (gap junction protein alpha 1)
- GPC5 (glypican 5)
- GSTM1 (glutathione S-transferase mu 1)
- GSTT1 (glutathione S-transferase theta 1)
- HCRT (hypocretin neuropeptide precursor)
- HLA-A (major histocompatibility complex, class I, A)
- HLA-B (major histocompatibility complex, class I, B)
- HLA-C (major histocompatibility complex, class I, C)
- HLA-DPB1 (major histocompatibility complex, class II, DP beta 1)
- HLA-DQA1 (major histocompatibility complex, class II, DQ alpha 1)
- HLA-DQB1 (major histocompatibility complex, class II, DQ beta 1)
- HLA-DRB1 (major histocompatibility complex, class II, DR beta 1)
- HMGB1 (high mobility group box 1)
- HP (haptoglobin)
- HSPA5 (heat shock protein family A (Hsp70) member 5)
- IFI30 (IFI30 lysosomal thiol reductase)
- IFNA1 (interferon alpha 1)
- IFNAR1 (interferon alpha and beta receptor subunit 1)
- IL10 (interleukin 10)
- IL12A (interleukin 12A)
- IL17A (interleukin 17A)
- IL17F (interleukin 17F)
- IL1B (interleukin 1 beta)
- IL21 (interleukin 21)
- IL22 (interleukin 22)
- IL27 (interleukin 27)
- IL2RA (interleukin 2 receptor subunit alpha)
- IL32 (interleukin 32)
- IL37 (interleukin 37)
- IL6 (interleukin 6)
- IL7R (interleukin 7 receptor)
- IRF5 (interferon regulatory factor 5)
- IRF8 (interferon regulatory factor 8)
- ITGB3 (integrin subunit beta 3)
- KCNJ10 (potassium inwardly rectifying channel subfamily J member 10)
- MAPT (microtubule associated protein tau)
- MMP2 (matrix metallopeptidase 2)
- MMP9 (matrix metallopeptidase 9)
- MOG (myelin oligodendrocyte glycoprotein)
- NFKBIL1 (NFKB inhibitor like 1)
- NOD2 (nucleotide binding oligomerization domain containing 2)
- NOTCH4 (notch receptor 4)
- OPA1 (OPA1 mitochondrial dynamin like GTPase)
- PAFAH1B1 (platelet activating factor acetylhydrolase 1b regulatory subunit 1)
- PDCD1 (programmed cell death 1)
- PECAM1 (platelet and endothelial cell adhesion molecule 1)
- PHB1 (prohibitin 1)
- PLA2G7 (phospholipase A2 group VII)
- PTPN22 (protein tyrosine phosphatase non-receptor type 22)
- PTX3 (pentraxin 3)
- RETN (resistin)
- SAA1 (serum amyloid A1)
- SLC1A2 (solute carrier family 1 member 2)
- SPP1 (secreted phosphoprotein 1)
- STAT4 (signal transducer and activator of transcription 4)
- TAX1BP1 (Tax1 binding protein 1)
- TNF (tumor necrosis factor)
- TNFRSF1A (TNF receptor superfamily member 1A)
- TNFSF13B (TNF superfamily member 13b)
- TNFSF4 (TNF superfamily member 4)
- TPMT (thiopurine S-methyltransferase)
- VCAM1 (vascular cell adhesion molecule 1)
